# Hirschsprung's disease

Organism: Homo sapiens
Source: Alliance of Genome Resources disease annotations
Evidence codes: IAGP association of genotype and phenotype; IDA direct assay; IEA electronic annotation; IEP expression pattern

A megacolon that is characterized by a blockage of the large intestine due to improper muscle movement in the bowel.

Associated genes (26):
- ITGB1 (integrin subunit beta 1): implicated via orthology, IEA based on Itgb1 (Mmu)
- RET (ret proto-oncogene): implicated via orthology, IEA based on Ret (Dme), Ret (Mmu), ret (Dre) | implicated, IAGP PMID:24897126; IAGP
- EDNRB (endothelin receptor type B): implicated via orthology, IEA based on Ednrb (Mmu), Ednrb (Rno); IEA based on Ednrb (Rno) | implicated, IAGP PMID:8001158; IAGP PMID:8852658; IAGP
- GSTT1 (glutathione S-transferase theta 1): implicated, IAGP PMID:20661602
- NGFR (nerve growth factor receptor): marker, IEP PMID:7807351
- SOX10 (SRY-box transcription factor 10): implicated via orthology, IEA based on sox10 (Dre) | implicated, IAGP PMID:9462749
- HDAC8 (histone deacetylase 8): marker, IEP PMID:16771768
- AEBP2 (AE binding protein 2): implicated via orthology, IEA based on Aebp2 (Mmu)
- NTRK1 (neurotrophic receptor tyrosine kinase 1): marker, IEP PMID:8943115
- IHH (Indian hedgehog signaling molecule): implicated via orthology, IEA based on Ihh (Mmu)
- KIT (KIT proto-oncogene, receptor tyrosine kinase): marker, IEP PMID:9247236; IEP PMID:8831584
- ACHE (acetylcholinesterase (Yt blood group)): marker, IEP PMID:21991983
- STX1A (syntaxin 1A): implicated, IDA PMID:11345516
- GDNF (glial cell derived neurotrophic factor): implicated, IAGP | implicated via orthology, IEA based on Gdnf (Mmu)
- SLC2A1 (solute carrier family 2 member 1): marker, IEP PMID:10975929
- SHH (sonic hedgehog signaling molecule): implicated, IAGP PMID:20972907
- PINK1 (PTEN induced kinase 1): implicated via orthology, IEA based on Pink1 (Dme)
- ZEB2 (zinc finger E-box binding homeobox 2): implicated, IAGP PMID:11279515
- GFRA1 (GDNF family receptor alpha 1): implicated via orthology, IEA based on Gfra1 (Mmu)
- CD14 (CD14 molecule): marker via orthology, IEA based on Cd14 (Rno)
- ERBB2 (erb-b2 receptor tyrosine kinase 2): implicated via orthology, IEA based on Erbb2 (Mmu)
- WNT8B (Wnt family member 8B): implicated, IAGP PMID:20972907
- GSTM1 (glutathione S-transferase mu 1): implicated, IAGP PMID:20661602
- NRTN (neurturin): implicated, IAGP PMID:9700200
- MED24 (mediator complex subunit 24): implicated via orthology, IEA based on med24 (Dre)
- EDN3 (endothelin 3): implicated via orthology, IEA based on Edn3 (Mmu) | implicated, IAGP; IAGP PMID:9359047

Further genes annotated to more specific terms (3):
- MPZ (myelin protein zero)
- KIFBP (kinesin family binding protein)
- RMRP (RNA component of mitochondrial RNA processing endoribonuclease)

Identifier: DOID:10487
Synonyms: aganglionic megacolon; colonic aganglionosis; congenital intestinal aganglionosis; congenital megacolon; Hirschsprung disease; Hirschsprungs disease
Parent terms: is a megacolon; is a Digestive System Abnormalities
Child terms with annotated genes: Goldberg-Shprintzen syndrome (1); Mowat-Wilson syndrome (1); PCWH syndrome (2); cartilage-hair hypoplasia (1); Waardenburg Syndrome Type 4 (3)
